Organism: Homo sapiens
Source: miEAA, GO Annotations indirect mature

microRNAs (167):
hsa-let-7a-3p, hsa-let-7b-3p, hsa-let-7b-5p, hsa-let-7f-1-3p, hsa-let-7f-2-3p, hsa-miR-106a-5p, hsa-miR-106b-5p, hsa-miR-1185-1-3p, hsa-miR-1185-2-3p, hsa-miR-1228-3p, hsa-miR-1229-5p, hsa-miR-124-3p, hsa-miR-1247-3p, hsa-miR-1277-5p, hsa-miR-128-3p, hsa-miR-1283, hsa-miR-1284, hsa-miR-1304-3p, hsa-miR-1307-3p, hsa-miR-130a-3p, hsa-miR-130b-3p, hsa-miR-132-3p, hsa-miR-140-5p, hsa-miR-1468-3p, hsa-miR-148a-3p,
hsa-miR-148b-3p, hsa-miR-149-5p, hsa-miR-152-3p, hsa-miR-17-5p, hsa-miR-181a-5p, hsa-miR-181b-5p, hsa-miR-181c-5p, hsa-miR-181d-5p, hsa-miR-187-5p, hsa-miR-1908-5p, hsa-miR-190a-3p, hsa-miR-197-5p, hsa-miR-1972, hsa-miR-199a-3p, hsa-miR-199a-5p, hsa-miR-19a-3p, hsa-miR-19b-3p, hsa-miR-203b-3p, hsa-miR-205-3p, hsa-miR-20a-5p, hsa-miR-20b-5p, hsa-miR-212-3p, hsa-miR-216a-3p, hsa-miR-223-5p, hsa-miR-2276-3p,
hsa-miR-2277-3p, hsa-miR-2392, hsa-miR-26b-3p, hsa-miR-27a-3p, hsa-miR-27b-3p, hsa-miR-299-5p, hsa-miR-300, hsa-miR-301a-3p, hsa-miR-301b-3p, hsa-miR-30a-5p, hsa-miR-30b-5p, hsa-miR-30c-5p, hsa-miR-30d-5p, hsa-miR-30e-5p, hsa-miR-3121-3p, hsa-miR-3132, hsa-miR-3133, hsa-miR-3155a, hsa-miR-3155b, hsa-miR-335-5p, hsa-miR-3605-5p, hsa-miR-3613-3p, hsa-miR-3617-5p, hsa-miR-3666, hsa-miR-3681-3p,
hsa-miR-377-3p, hsa-miR-381-3p, hsa-miR-3913-3p, hsa-miR-3942-3p, hsa-miR-410-3p, hsa-miR-4251, hsa-miR-4262, hsa-miR-4284, hsa-miR-4286, hsa-miR-4295, hsa-miR-4301, hsa-miR-4428, hsa-miR-4442, hsa-miR-449b-3p, hsa-miR-450b-5p, hsa-miR-4539, hsa-miR-454-3p, hsa-miR-4638-5p, hsa-miR-4666a-3p, hsa-miR-4668-3p, hsa-miR-4681, hsa-miR-4691-3p, hsa-miR-4708-3p, hsa-miR-4709-5p, hsa-miR-4717-5p,
hsa-miR-4786-5p, hsa-miR-4795-5p, hsa-miR-4803, hsa-miR-484, hsa-miR-495-3p, hsa-miR-5011-5p, hsa-miR-506-5p, hsa-miR-5094, hsa-miR-511-3p, hsa-miR-518a-5p, hsa-miR-519a-3p, hsa-miR-519b-3p, hsa-miR-519c-3p, hsa-miR-519d-3p, hsa-miR-520d-5p, hsa-miR-520g-3p, hsa-miR-520h, hsa-miR-524-5p, hsa-miR-526b-3p, hsa-miR-527, hsa-miR-539-5p, hsa-miR-548ac, hsa-miR-548aj-5p, hsa-miR-548aw, hsa-miR-548b-3p,
hsa-miR-548bb-3p, hsa-miR-548c-3p, hsa-miR-548d-3p, hsa-miR-548f-5p, hsa-miR-548g-5p, hsa-miR-548h-3p, hsa-miR-548x-5p, hsa-miR-548z, hsa-miR-5688, hsa-miR-593-3p, hsa-miR-605-5p, hsa-miR-6083, hsa-miR-641, hsa-miR-6511b-5p, hsa-miR-6716-5p, hsa-miR-6741-3p, hsa-miR-6741-5p, hsa-miR-6742-3p, hsa-miR-6746-5p, hsa-miR-6765-3p, hsa-miR-6771-5p, hsa-miR-6776-5p, hsa-miR-6782-5p, hsa-miR-6811-5p, hsa-miR-6818-3p,
hsa-miR-6845-3p, hsa-miR-6867-5p, hsa-miR-6890-3p, hsa-miR-6894-5p, hsa-miR-6895-3p, hsa-miR-7-1-3p, hsa-miR-7-2-3p, hsa-miR-7106-5p, hsa-miR-744-5p, hsa-miR-7704, hsa-miR-7851-3p, hsa-miR-802, hsa-miR-8053, hsa-miR-92a-3p, hsa-miR-92b-3p, hsa-miR-93-5p, hsa-miR-98-3p

microRNA set: response to caloric restriction (GO:0061771)
